FYN human kinase ARCHS4 coexpression
Homo sapiens, Enrichr library ARCHS4 Kinases Coexp

Set type: genes whose expression correlates most with the named gene across public RNA-seq samples
Resource: http://amp.pharm.mssm.edu/archs4

Genes (299):
ABHD17A ABHD17AP1 ADCY7 ADCYAP1R1 ADD1 ADD3 ADGRE5 ADGRG1 AKNA ANKRD44 AOAH APBA2 APBB1IP APC2 ARAP2 ARHGAP25 ARHGAP30 ARHGAP4 ARHGAP45 ARHGAP9 ARHGEF1 ARHGEF3 ARL4C ARRB2 ATM
ATP8B2 ATXN1 B3GAT1 BASP1 BCAN BCL11B BICDL1 BTG1 BTN3A1 BTN3A3 CACNA1I CADM4 CAMK4 CARD11 CARMIL2 CBX7 CCDC112 CCDC88B CCDC88C CCM2 CD226 CD247 CD28 CD3D CD3G
CD48 CD5 CD6 CD7 CD8A CDC42SE1 CDKN1B CELF2 CHD3 CIRBP CLEC2D CLIP2 CNTFR CORO1A COTL1 CRTC3 CSK CTB-133G6.1 CTD-2207O23.3 CTNND2 CUL9 CX3CR1 CXorf38 CYFIP2 CYLD
CYTH1 CYTIP DCLK1 DCLK2 DDX17 DEF6 DENND1C DENND2D DENND4B DGKQ DGKZ DHX16 DOCK10 DOCK2 DOCK8 DOK2 DPYSL3 E2F3P1 ELAVL3 ELF4 ETS1 EVI2B EVL FAM168A FAM219A
FAM53B FAM78A FGD3 FMNL1 FOXP3 FYB1 GABBR1 GBP2 GDI1 GIMAP1 GIMAP1-GIMAP5 GIMAP4 GIMAP5 GIMAP6 GIMAP7 GIMAP8 GMIP GNAI2 GPR174 GPRIN3 GPSM3 GRAP2 GRK2 GVINP1 GZMM
HCLS1 HECA HIVEP2 HLA-A HLA-B HLA-E IKZF1 IKZF3 IL10RA IL16 IL2RB IL7R INPP4A IPCEF1 IQSEC1 ITGAL ITGB2 ITK ITPKB JADE2 JAK1 JAK3 JAML JMJD7-PLA2G4B KAT6A
KCNA3 KDM6B KIF21B KIF5C KLF12 KLF13 KLF2 KLRD1 KLRK1 LAT LBH LCK LCP2 LEF1 LENG8 LFNG LIMD2 LRCH4 LRIG1 MAP4K4 MLLT6 MYCBP2 NCAM1 NCAN NDFIP1
NFATC2 NKG7 NLRC3 NLRC5 NLRP1 NOTCH1 NSG2 OLIG1 OLIG2 PACS1 PARP8 PBXIP1 PCDHGC3 PDCD1 PGGHG PIK3CD PIK3IP1 PIK3R1 PITPNC1 PLCB2 PLCG1 PPIAP16 PPM1M PPP1R16B PPP1R18
PPP1R9B PREX1 PRF1 PRKCH PRRC2B PSTPIP1 PTN PTPRA PTPRC PYHIN1 RAC2 RALGDS RANBP3 RAPGEF1 RASA3 RASAL3 RASGRP1 RASGRP2 RASSF2 RASSF5 RBL2 RBM33 RESF1 RHOH RIN3
RIPOR2 RNF166 RP11-1094M14.8 RP11-67P15.1 RP11-686D22.10 RP11-75L1.2 RUNX3 RXRB S1PR1 SAMD3 SBF1 SDC3 SELPLG SEMA4D SEPTIN1 SEPTIN3 SETD1B SH2D2A SIRPG SLAIN1 SLFN5 SNN SOX8 SPATA13 SPOCK2
SPTAN1 SRRM2 SSH2 STAT5B STK10 STK38 STK4 SUN2 SYNGAP1 TAGAP TBC1D10C TCF7 TECPR1 THEMIS TIGIT TLE5 TMC6 TMC8 TNIK TNK2 TRAC TRAF3IP3 TRANK1 TRAPPC10 TRAV13-2
TRAV20 TRAV23DV6 TRAV38-2DV8 TRBC1 TRBC2 TRBV24-1 TRBV3-1 TRBV5-1 TRBV5-4 TRBV7-8 TRIB2 TSC22D4 TXK TXNIP UBASH3A WDR82 WIPF1 XPO6 ZAP70 ZIC1 ZNF276 ZNF335 ZNF831 ZRANB1
